Organism: Homo sapiens
Source: miEAA, miRBase Pubmed precursor

microRNAs (27):
- hsa-mir-3680-1
- hsa-mir-3674
- hsa-mir-3678
- hsa-mir-3692
- hsa-mir-3672
- hsa-mir-3670-1
- hsa-mir-3684
- hsa-mir-3670-2
- hsa-mir-3670-3
- hsa-mir-3677
- hsa-mir-3668
- hsa-mir-3686
- hsa-mir-3689a
- hsa-mir-3667
- hsa-mir-3680-2
- hsa-mir-3688-1
- hsa-mir-3681
- hsa-mir-3671
- hsa-mir-3675
- hsa-mir-3679
- hsa-mir-3682
- hsa-mir-3685
- hsa-mir-3690-2
- hsa-mir-3683
- hsa-mir-3691
- hsa-mir-3670-4
- hsa-mir-3690-1

microRNA set: 20459673
